Set: MDAMB453
Species: Homo sapiens
Database: Harmonizome dataset CCLE Cell Line Gene Expression Profiles
Set type: cell line
Association: gene-cell line associations by differential expression of gene across cell lines
Measurement: gene expression by microarray

High expression (541):
CLCA2, GUCY1A2, SMC1B, FGFR4, ARMC7, PFKFB1, KCTD2, ALDH4A1, SNPH, DLEU2, SIX2, HID1, SLC1A7, PATZ1, PAXX, LAGE3, TGFB3, UBL4A, JPT1, LONP2, ZFYVE19, SAPCD2, EPB41L4A, CDR2L, DENND1B,
SMARCD2, TRMU, GRB2, MRPL58, ZBTB42, MRPS7, GGA3, IL1R1, IL36R, NUP85, RABL3, ANTKMT, CRACR2B, BRCC3, OAZ3, TAOK2, ODF2L, TEX9, EIF2B5, AZGP1P1, MIF4GD, ATP6AP1, ANAPC2, AKT1, FOXRED2,
PSMC5, INPP5J, BDH1, RNPEP, ARRDC1, FAM110A, MCAT, REEP6, HRAS, SSNA1, EMD, PLPP4, EPHA4, AR, ZMYND19, NCDN, PIK3R2, LOC100505784, IRX5, LEO1, DCXR, TRIM3, NT5C, FLJ38379, OSBPL5,
GFUS, TMEM79, FER1L6-AS1, ESRP2, ABCC11, NPDC1, FHOD1, NRK, EGLN3, NELFB, CRAT, HMGXB4, EDF1, GATA3, FN3KRP, DNPEP, ATXN3L, RAP2C, HOXC11, TUSC1, SGSM3, C17orf58, DNASE1L1, SEC16A, ALDH6A1,
EHMT1, TFAP2B, CCDC160, UEVLD, FAM3A, FAM110B, CASTOR1, BROX, KLHL35, REEP5, GSTCD, SOX13, TMEM63C, PPP4C, NVL, ZNF90, CACNA1D, GHR, ABCA3, FTSJ3, RABEP2, BRME1, TMEM25, SEMA3F, GRINA,
CTDSP1, GCAT, ABCA17P, TACR2, GET3, PCYT1A, ANKRD30A, GPD1L, GNMT, NTPCR, CYP4Z2P, MCMBP, TSEN54, G6PD, RAB3D, SLC25A10, LINC01561, JMJD7, PHRF1, CERS6, PYCR3, CHST1, RABL6, INTS6, TTC9,
RAB1B, DBI, TCAM1P, ZNF75D, LIMK2, AP1B1, PXMP4, GPATCH2, CCDC149, PSMD5, PAGR1, RPL10, ROGDI, NHERF1, CAPN13, ZBTB7C, PLXNA3, PEX26, COMT, SHARPIN, TRIP11, SMDT1, KMO, CASKIN2, SCYL3,
RIBC2, KIF22, TRPV6, CREB3L4, MAZ, SLC25A1, H1-0, ZNF688, RABIF, SLC10A3, PPARD, SLC2A4RG, CNTD1, XBP1, SPMAP1, MPHOSPH6, GGPS1, POLR3H, CCNO, ALDH3B2, ASCC2, KCNMA1, NCAPH2, CCNF, PARD6A,
ZNF295-AS1, NUDT16L1, TMEM141, JMJD4, CCDC47, PGP, CATSPERB, FBXW5, TRIM11, SCP2, TMPRSS13, DKC1, PPP1R3D, AMZ2, NOL11, MAPK3, TRPS1, SERTAD4, PPP1R37, FBXO28, DTNB, CALML5, ETNK2, TTC12, STRA13,
ARFGEF3, PIP, HIRIP3, SWSAP1, CLN3, TFPT, FBRS, NFIA, ZNF768, STK16, CAMSAP3, LIG3, NR2F1, ADCY2, ACTN2, UQCR10, FANCM, GPR160, SLFN13, VBP1, PRRG2, MVK, DEGS1, CASZ1, FAM50A,
TMEM62, DYNLT2B, LOC100506489, PPP2R5A, TTLL12, PKP4, SPDEF, NLRP6, TMEM150A, C20orf204, RUSC1, TMEM134, TESK1, TEDC1, GMPPB, POLR2L, INSIG2, PIK3R3, CCDC106, SPRED2, TENT5B, ANKRD54, COQ6, STARD10, NUCKS1,
INHBB, CYB561, MUCL1, TBCD, LOC100506497, MRPL41, CRNDE, SYCP2, WDR20, PRODH, DALRD3, BRINP3, BCAR4, RTF1, POU2F3, HOXC10, AZGP1, EPN3, FOXP1-IT1, RPS19BP1, SYCE2, RGL2, TEF, TBC1D10A, PRR14L,
MLLT1, SLC9A5, VDR, SPNS1, KIAA0586, ALDOA, MIF, SYT12, LOC339975, MTCL2, VCP, GUCY1A1, TXN2, SUSD2, RAC3, C8orf82, NAPA, LRRC46, NCAM2, DGKH, LRRC31, H1-3, PSMD12, EML3, TDH,
EIF4E3, ACO2, SLC25A19, GNPNAT1, EIF2B4, LOC100131691, NRG3, ITPR1, PRIMA1, TMEM63A, PPP1R10, EXOC7, TEX2, TBC1D30, UBN1, TC2N, NDOR1, RNF168, CORO1B, LSM14B, SPDYE1, ARSG, RFX7, TSPAN15, FAM241A,
TONSL, OSGIN2, LOC286083, PPIP5K1, SNAP47, GNB1L, SP6, SIDT1, RNF25, GRAMD4, ZNF649, PER2, BCAP31, ZNF678, SIPA1L2, AGFG1, ARF1, PRLR, DEGS2, PKP3, LRP1B, NUPR1, GTSE1, TEAD3, TUBD1,
TIMM10, WWC3, PRR14, LIN9, FBXL6, TOMM40L, KDF1, ZNF311, DYNC2I2, TAFAZZIN, LOC100506354, NR1I3, RAD9B, H3C8, EOLA2, HMG20B, ARHGEF39, PRDX2, CINP, ABCA12, PAFAH1B3, ARFIP2, IVD, ZNF704, STUB1,
PAK4, RNF40, ZNF467, DGCR2, IL17RC, MTFR1, CMYA5, SH3BP5L, VMO1, TTC36, ADAM30, ASPM, MAFB, ABCA2, BPTF, PRR19, CA12, PRRT3, BPIFA4P, NDUFB10, NAGA, BRF1, ARID4B, SIRT3, NAT9,
DCAF4, RANGAP1, NHERF2, DLST, IGHV3-72, TSPAN9, RHOB, LRRCC1, CDC42SE1, ARHGAP35, PIAS1, ENSA, LOC643072, SLC27A3, ATP6V0D1, SPOPL, PBX1, TELO2, PLEKHH3, ERVK13-1, ANKRD9, REN, LY6G5C, TSKU, NECTIN4,
TRIR, METRN, TMEM203, RANBP9, DPH7, SPTSSB, AAGAB, ABCB9, LAG3, PCIF1, PPP1CA, TOB2, LOC100130548, IDH3G, FDX2, ADCY6, EPHB3, FBXW7, TBC1D10B, GALNT6, ALDH16A1, TREX2, RAB27B, IRS4, UBR1,
PLEKHF2, ABCF3, ADORA1, DHTKD1, SLC24A3, MRPL27, RTN4RL1, DUT, PPP4R2, UBE2O, ZNF410, PKMYT1, ZNF609, CDC73, PIGQ, PLCD4, ALKBH1, SLC35A1, NEK4, WDR83OS, PPP1R9B, ZNF496, PPP6R3, HMGB4, EXOSC4,
GGCX, STS, PTPA, SPTY2D1, RALGAPB, GUK1, NDUFS8, GALK2, NME3, SLC16A6, NDUFB1, XPNPEP3, S100A14, RNASEH2A, SEC23IP, COG3, SELENOO, PUSL1, DNASE2B, FOXA1, NDUFAF6, BCL7C, B4GALNT2, ERBB2, GRHL3,
LHX5, ZNF74, FLT4, CCDC125, LRP5L, TMEM86A, ZFAND2B, TNK2, SPG11, SPPL2A, ZNF764, DPP7, ERVMER34-1, S100A16, VPS37C, SNU13

Low expression (196):
ROCK2, SPTLC1, BRI3, CFL2, DET1, SLC26A2, PELI1, TBC1D2B, PMPCB, CNP, ADD3, PPP3CC, IFT57, OSBPL9, MACF1, TMUB2, NAB1, C1QC, ERP44, RNF20, BCAS4, ACADM, ADPGK, MPLKIP, DNAJC25,
SPATA24, DUS4L, PRR18, TEAD1, SMG8, CLIC4, HABP4, BICD2, CLDND1, TBC1D1, TMEM229B, INSL4, SERGEF, COG5, CLEC2L, PIM1, COG1, TSPAN3, TUBA1A, STAT5B, MSANTD3, HMGCL, CCL11, AKAP13, TREML2,
CD276, ANXA11, HSD17B11, PRKD3, ECH1, COPB1, PSMA1, ADPRM, CHL1-AS2, ARPC1B, BTBD1, TMEM101, SLURP1, TSTD2, SEC11A, NKIRAS2, LINC00597, GLIS3-AS1, C12orf75, TNFAIP8, RNF145, KLF10, TMEM38B, LOC100506679, LOC100129550,
VCF1, ENTPD3, EIF1, TMEM41B, PCGF5, MESD, SLC16A1, SMOX, C9orf85, MAPRE2, HAAO, COL8A2, GFI1B, MORF4L1, MAP4K4, KPNA4, PKIG, LIFR-AS1, JADE2, GPATCH8, IFI27L1, FBXO7, LINGO1, HMG20A, PIP4P2,
IARS1, ATP5MF, WIPF2, AGPS, C15orf40, TEX10, PSAT1, CPNE5, SLC9A6, SEM1, SRI, CLTCL1, CPA6, MYCBP2, SELPLG, NAMPT, SRPK2, RIPOR1, DPY19L1, FAM89A, LOC100130700, ZNF516, OPTN, CCDC82, SENP3,
NUDT7, ZSCAN2, CPA3, TBC1D19, USP14, RPS6KA3, RFK, SLC2A6, RPL23AP32, C1GALT1, IRS2, UBLCP1, SEC61G, DRAXIN, ATG4C, BICD1, CBR1, SGPP1, NOL8, FKTN, POLR2J4, HSDL2, SYN1, IFNGR2, ODAD2,
TNFAIP3, FAM135A, BUD31, BTN3A2, CCDC28A, PCGEM1, PITPNM2, LIMD2, LMBR1L, BMP1, SLC39A2, SNCA, SLC51B, FTCDNL1, HSPBAP1, SNX22, PRKAB2, CLDN5, SLC71A2, CLDN15, BTBD10, CD47, ARL2, NUP42, ZNF394,
APOBEC3C, CASC3, DNAJB4, SPRN, TRAK1, AIFM2, PHYH, CROCCP3, ZKSCAN5, LYN, SP140L, NEIL2, SDCBP, SMIM11, MLIP, ZNF592, ICA1L, PKDCC, ZNF436-AS1, ZNF775, TNF
